GO term: endoplasmic reticulum tubular network
Species: Nakaseomyces glabratus CBS 138
Database: Gene Ontology annotations
Description: A subcompartment of the endoplasmic reticulum consisting of tubules having membranes with high curvature in cross-section.
Identifier: GO:0071782
Synonyms: ER tubular network
Parent terms: is a endoplasmic reticulum subcompartment
Child terms with annotated genes: cortical endoplasmic reticulum (9)
Aspect: cellular component
Evidence codes: IEA electronic annotation

Genes annotated directly (1):
- CAGL0G03773g: located in, IEA

Further genes annotated to more specific terms (8):
- CAGL0E03201g
- CAGL0I00418g
- CAGL0I05786g
- CAGL0J03674g
- CAGL0K05203g
- CAGL0M10571g
- ERG11 (sterol 14-demethylase)
- KAR2 (Hsp70 family ATPase KAR2)
